G2/mitotic-specific cyclin B1 (CCNB1)
Therapeutic Target Database, patented-recorded target

Gene: CCNB1
Synonyms: G2/mitotic-specific cyclin-B1; Cyclin B1; CCNB
Class: Eukaryotic nuclear pore complex
Function: Essential for the control of the cell cycle at the G2/M (mitosis) transition.

Drugs by highest clinical status
Patented: KENPAULLONE (inhibitor)
Investigative: 3,4-bis(indol-3-yl)maleimide derivative (inhibitor); 4-(Quinolin-4-yl)-N-p-tolylpyrimidin-2-amine (inhibitor); 4-(Quinolin-3-yl)-N-p-tolylpyrimidin-2-amine (inhibitor); AZAKENPAULLONE (inhibitor); Thieno analogue of kenpaullone (inhibitor); 3-(indole-3-yl)-4-phenyl-1H-pyrrole-2,5-dione (inhibitor); 3,4-di-(4-methoxyphenyl)-1H-pyrrole-2,5-dione (inhibitor); 3,4-diphenyl-1H-pyrrole-2,5-dione (inhibitor); 3-(4-methoxyphenyl)-4-phenyl-1H-pyrrole-2,5-dione (inhibitor); Bisindolylmaleimide-I (inhibitor); RO-316233 (inhibitor)
